Organism: Drosophila melanogaster
Source: FlyEnrichr library GO Biological Process GeneRIF Predicted zscore
Set type: genes predicted for the term from their co-expression with genes already linked to it

Genes (89):
- Lasp (lasp)
- Uba1 (Ubiquitin activating enzyme 1)
- garz (gartenzwerg)
- Ge-1 (Ge-1)
- Ube3a (Ubiquitin protein ligase E3A)
- Top3alpha (Topoisomerase 3alpha)
- pcm (pacman)
- pps (protein partner of snf)
- Opa1 (Optic atrophy 1)
- Csk (C-terminal Src kinase)
- Ero1L (Endoplasmic reticulum oxidoreductin-1-like)
- Wnk (Wnk kinase)
- Akt (Akt kinase)
- Sym (Symplekin)
- clu (clueless)
- scny (scrawny)
- step (steppke)
- Trap1 (Trap1)
- tefu (telomere fusion)
- Sec6 (Secretory 6)
- Vrp1 (Verprolin 1)
- Moe (Moesin)
- cmet (CENP-meta)
- Xrp1 (Xrp1)
- Pak3 (Pak3)
- Patronin (patronin)
- RhoGEF2 (Rho guanine nucleotide exchange factor 2)
- Xbp1 (X box binding protein-1)
- Dcr-1 (Dicer-1)
- Hrs (Hepatocyte growth factor regulated tyrosine kinase substrate)
- pds5 (precocious dissociation of sisters 5)
- Hipk (Homeodomain interacting protein kinase)
- Ack (Activated Cdc42 kinase)
- Jra (Jun-related antigen)
- zfh1 (Zn finger homeodomain 1)
- Smurf (SMAD specific E3 ubiquitin protein ligase)
- Apc (APC-like)
- AGO2 (Argonaute 2)
- cnn (centrosomin)
- poe (purity of essence)
- RNaseZ (Ribonuclease Z)
- Stam (Signal transducing adaptor molecule)
- lqfR (liquid facets-Related)
- TER94 (Transitional endoplasmic reticulum 94)
- trr (trithorax-related)
- Sara (Smad anchor for receptor activation)
- dl (dorsal)
- kto (kohtalo)
- YME1L (YME1 like ATPase)
- pnt (pointed)
- Map205 (Microtubule-associated protein 205)
- kibra (kibra)
- aux (auxilin)
- sktl (skittles)
- babo (baboon)
- raw (raw)
- bsf (bicoid stability factor)
- Dark (Death-associated APAF1-related killer)
- Bub1 (Bub1 kinase)
- loco (locomotion defects)
- SMC1 (Structural maintenance of chromosomes 1)
- Myo31DF (Myosin 31DF)
- SREBP (Sterol regulatory element binding protein)
- Nup98-96 (Nucleoporin 98-96kD)
- Pi4KIIalpha (Phosphatidylinositol 4-kinase II alpha)
- RtGEF (Rho-type guanine nucleotide exchange factor)
- msps (mini spindles)
- MCPH1 (Microcephalin)
- bel (belle)
- wge (winged eye)
- Usp47 (Ubiquitin specific protease 47)
- cnk (connector enhancer of ksr)
- PAPLA1 (Phosphatidic Acid Phospholipase A1)
- l(2)gd1 (lethal (2) giant discs 1)
- fray (frayed)
- larp (La related protein)
- yata (yata)
- Vps16A (Vacuolar protein sorting 16A)
- mop (myopic)
- mfrn (mitoferrin)
- hyd (hyperplastic discs)
- mbf1 (multiprotein bridging factor 1)
- mei-41 (meiotic 41)
- yki (yorkie)
- Rip11 (Rab11 interacting protein)
- l(3)mbt (lethal (3) malignant brain tumor)
- Pi3K68D (Phosphatidylinositol 3-kinase 68D)
- Sos (Son of sevenless)
- Spc105R (Spc105-related)

Set: phosphatidylinositol-3-phosphate biosynthetic process (GO:0036092)
